Organism: Homo sapiens
Source: Human Phenotype Ontology gene annotations

Genes with this phenotype in their diseases (1):
- CLCNKB (chloride voltage-gated channel Kb): Bartter disease type 3 (OMIM:607364)

Phenotype: Impaired renal tubular reabsorption of chloride
Any impairment of reabsorption of chloride by the kidney.
Identifier: HP:0005579
Synonyms: Impaired reabsorption of Cl; Impaired reabsorption of Cl-
Parent terms: is a Abnormal renal tubular resorption
